Organism: Homo sapiens
Source: Rat Genome Database disease ontology annotations
Evidence codes: EXP inferred from experiment; IAGP association of genotype and phenotype; IDA direct assay; IEP expression pattern; IMP mutant phenotype; ISO sequence orthology

Genes annotated directly (122):
- TFF1 (trefoil factor 1): IEP PMID:7965392
- MIR100 (microRNA 100): EXP from CTD PMID:30026881
- NCOR1 (nuclear receptor corepressor 1): EXP from CTD PMID:21822268
- CTNNB1 (catenin beta 1): disease progression, IEP PMID:16426728; IEP PMID:17363521
- FGF2 (fibroblast growth factor 2): IEP PMID:7549793
- KMT2C (lysine methyltransferase 2C): EXP from CTD PMID:21822268
- TNF (tumor necrosis factor): EXP from CTD PMID:3361654
- CREBBP (CREB binding lysine acetyltransferase): EXP from CTD PMID:21822268
- XPO5 (exportin 5): severity, IEP PMID:22766726
- SMAD4 (SMAD family member 4): IEP PMID:16859125
- GPX1 (glutathione peroxidase 1): EXP from CTD PMID:15247771
- IFNB1 (interferon beta 1): EXP from CTD PMID:2297754
- TERC (telomerase RNA component): disease progression, IEP PMID:10570439
- CHD6 (chromodomain helicase DNA binding protein 6): EXP from CTD PMID:21822268
- ESR2 (estrogen receptor 2): EXP from CTD PMID:16700038
- FAS (Fas cell surface death receptor): disease progression, IEP PMID:12470426; IEP PMID:16091761; IEP PMID:16541433
- SKP2 (S-phase kinase associated protein 2): disease progression, IEP PMID:15351619
- RAD50 (RAD50 double strand break repair protein): IAGP PMID:16288216
- MIR4324 (microRNA 4324): EXP from CTD PMID:30026881
- PROM1 (prominin 1): EXP from CTD PMID:32673656
- DAXX (death domain associated protein): IEP PMID:23819605
- CCND1 (cyclin D1): EXP from CTD PMID:12151359; IEP PMID:16896691
- AREG (amphiregulin): IEP PMID:16469638
- KISS1 (KiSS-1 metastasis suppressor): IEP PMID:17164231
- STAG2 (STAG2 cohesin complex component): EXP from CTD PMID:24121792
- HRH2 (histamine receptor H2): EXP from CTD PMID:6224980
- SOX2 (SRY-box transcription factor 2): disease progression, IEP PMID:22899292
- CDKN2B (cyclin dependent kinase inhibitor 2B): IAGP PMID:11720438; IEP PMID:11720438
- FGFR3 (fibroblast growth factor receptor 3): EXP from CTD PMID:24121792; IAGP PMID:11314002
- ANGPT2 (angiopoietin 2): disease progression, IEP PMID:15705099
- PLAU (plasminogen activator, urokinase): EXP from CTD PMID:14644129 | severity, IEP PMID:15191676
- TIMP1 (TIMP metallopeptidase inhibitor 1): IEP PMID:16901349
- MMP15 (matrix metallopeptidase 15): IEP PMID:9751409
- BCL2 (BCL2 apoptosis regulator): IMP PMID:18047955
- CD82 (CD82 molecule): IEP PMID:17393117
- APAF1 (apoptotic peptidase activating factor 1): EXP from CTD PMID:17133271
- APOA1 (apolipoprotein A1): ISO PMID:19399409 | severity, IEP PMID:21496341
- MMP14 (matrix metallopeptidase 14): IEP PMID:9751409
- TERT (telomerase reverse transcriptase): disease progression, IEP PMID:17961306
- KISS1R (KISS1 receptor): severity, IEP PMID:17164231
- IGFBP3 (insulin like growth factor binding protein 3): EXP from CTD PMID:21347663 | disease progression, IDA PMID:17541304
- TP53 (tumor protein p53): EXP from CTD PMID:22929185; IEP PMID:18270948
- MIR205 (microRNA 205): EXP from CTD PMID:25586904
- EGFR (epidermal growth factor receptor): IEP PMID:16469638; IEP PMID:3499520
- XRCC1 (X-ray repair cross complementing 1): susceptibility, IAGP PMID:18199464
- TYMP (thymidine phosphorylase): IMP PMID:15841086
- KRAS (KRas proto-oncogene, GTPase): IEP PMID:19303097
- PTGS2 (prostaglandin-endoperoxide synthase 2): EXP from CTD PMID:10582676 | disease progression, IEP PMID:18449376
- KDM6A (lysine demethylase 6A): EXP from CTD PMID:21822268
- TP63 (tumor protein p63): IMP PMID:18955789
- CD44 (CD44 molecule (IN blood group)): IDA PMID:10022688
- PABPC1 (poly(A) binding protein cytoplasmic 1): EXP from CTD PMID:25783786
- VDR (vitamin D receptor): EXP from CTD PMID:16080513
- CASP3 (caspase 3): IEP PMID:18172282
- KDR (kinase insert domain receptor): disease progression, IEP PMID:16515971; IEP PMID:18645275
- ERBB2 (erb-b2 receptor tyrosine kinase 2): IEP PMID:14614020 | severity, IEP PMID:17987577
- HRAS (HRas proto-oncogene, GTPase): EXP from CTD PMID:3433577; IAGP PMID:19303097
- CTNNA1 (catenin alpha 1): IEP PMID:16426728
- CDKN1B (cyclin dependent kinase inhibitor 1B): disease progression, IEP PMID:10886076
- CTSH (cathepsin H): IEP PMID:15183956
- APC (APC regulator of Wnt signaling pathway): IAGP PMID:21599969
- CTSB (cathepsin B): IEP PMID:15183956
- PAK1 (p21 (RAC1) activated kinase 1): severity, IEP PMID:18167251
- TP73 (tumor protein p73): disease progression, IEP PMID:15492852
- ANGPT1 (angiopoietin 1): disease progression, IEP PMID:15517881
- TIMP2 (TIMP metallopeptidase inhibitor 2): IEP PMID:16901349
- ARID1A (AT-rich interaction domain 1A): EXP from CTD PMID:21822268
- ATM (ATM serine/threonine kinase): IAGP from ClinVar PMID:10397742
- GSTT1 (glutathione S-transferase theta 1): IEP PMID:9111645
- IFNA2 (interferon alpha 2): EXP from CTD PMID:17172406
- PLA2G4A (phospholipase A2 group IVA): ISO PMID:16621493
- CDK1 (cyclin dependent kinase 1): severity, IEP PMID:18245534
- MIR29C (microRNA 29c): EXP from CTD PMID:30026881
- CDKN2A (cyclin dependent kinase inhibitor 2A): disease progression, IDA PMID:16316628
- NAT2 (N-acetyltransferase 2): susceptibility, IAGP PMID:12402313
- CDK4 (cyclin dependent kinase 4): disease progression, IEP PMID:15161057
- MIR532 (microRNA 532): EXP from CTD PMID:30639441
- MIR33B (microRNA 33b): EXP from CTD PMID:30026881
- NRAS (NRAS proto-oncogene, GTPase): IEP PMID:19303097
- CDKN1A (cyclin dependent kinase inhibitor 1A): EXP from CTD PMID:12151359
- POU5F1 (POU class 5 homeobox 1): IEP PMID:17205510
- PTGES (prostaglandin E synthase): IEP PMID:14499677; ISO PMID:16621493
- RASSF1 (Ras association domain family member 1): IDA PMID:18480993
- ERBB3 (erb-b2 receptor tyrosine kinase 3): IEP PMID:14614020; IEP PMID:16469638
- EP300 (EP300 lysine acetyltransferase): EXP from CTD PMID:21822268
- H19 (H19 imprinted maternally expressed transcript): ISO PMID:15378645
- PHB1 (prohibitin 1): disease progression, IEP PMID:17465217
- ERBB4 (erb-b2 receptor tyrosine kinase 4): IEP PMID:14614020; IEP PMID:16469638
- CD9 (CD9 molecule): disease progression, IEP PMID:17393117
- SPINK1 (serine peptidase inhibitor Kazal type 1): disease progression, IEP PMID:15963628
- CAV1 (caveolin 1): disease progression, IEP PMID:16328005
- BCL2L1 (BCL2 like 1): IMP PMID:18047955
- BIRC5 (baculoviral IAP repeat containing 5): IEP PMID:17559031; IMP PMID:18172282 | disease progression, IEP PMID:17828507
- MTHFR (methylenetetrahydrofolate reductase): susceptibility, IAGP PMID:21046286
- ESPL1 (extra spindle pole bodies like 1, separase): EXP from CTD PMID:24121792
- MMP2 (matrix metallopeptidase 2): IEP PMID:16901349
- GSTM1 (glutathione S-transferase mu 1): IEP PMID:9111645 | onset, IAGP PMID:18199464
- FASLG (Fas ligand): disease progression, IEP PMID:12470426; IEP PMID:12651606
- TFRC (transferrin receptor): disease progression, IEP PMID:9373912
- CBX7 (chromobox 7): severity, IEP PMID:18984978
- BSG (basigin (Ok blood group)): disease progression, IEP PMID:17671123
- FGF1 (fibroblast growth factor 1): disease progression, IEP PMID:7690426
- CCND2 (cyclin D2): IDA PMID:17017434
- OGG1 (8-oxoguanine DNA glycosylase): severity, IAGP PMID:22110223
- AMBP (alpha-1-microglobulin/bikunin precursor): EXP from CTD PMID:14644129
- FGFR2 (fibroblast growth factor receptor 2): IEP PMID:9018118
- MIR145 (microRNA 145): EXP from CTD PMID:30026881
- GGH (gamma-glutamyl hydrolase): EXP from CTD PMID:19815704
- DAPK1 (death associated protein kinase 1): EXP from CTD PMID:17133271
- MSH2 (mutS homolog 2): IAGP PMID:22883484
- BRAF (B-Raf proto-oncogene, serine/threonine kinase): ISO from OMIA PMID:15112777
- CA9 (carbonic anhydrase 9): disease progression, IEP PMID:15069539
- REL (REL proto-oncogene, NF-kB subunit): IEP PMID:12452071
- ANXA1 (annexin A1): severity, ISO PMID:17994624
- SFN (stratifin): disease progression, IDA PMID:16964403
- MIR99A (microRNA 99a): EXP from CTD PMID:30026881
- KMT2A (lysine methyltransferase 2A): EXP from CTD PMID:21822268
- CSF3 (colony stimulating factor 3): EXP from CTD PMID:7525883
- TACC3 (transforming acidic coiled-coil containing protein 3): EXP from CTD PMID:24121792
- BRD4 (bromodomain containing 4): disease progression, IEP PMID:25120803
- RELB (RELB proto-oncogene, NF-kB subunit): IEP PMID:12452071
- MIR34B (microRNA 34b): EXP from CTD PMID:30026881

Further genes annotated to more specific terms (3):
- CA2 (carbonic anhydrase 2)
- BIRC7 (baculoviral IAP repeat containing 7)
- ACTL7A (actin like 7A)

Disease: transitional cell carcinoma
A carcinoma that derives from transitional epithelial cells.
Identifier: DOID:2671
Synonyms: TCC; transitional carcinoma; transitional cell carcinomas; transitional cell tumor; urothelial carcinoma; urothelial cell carcinoma
Parent terms: is a carcinoma; is a Urologic Neoplasms
Child terms with annotated genes: bladder urothelial carcinoma (6)
